Organism: Mus musculus
Source: Rat Genome Database disease ontology annotations
Evidence codes: IMP mutant phenotype; ISO sequence orthology

Genes annotated directly (4):
- Camk2a (calcium/calmodulin-dependent protein kinase II alpha): treatment, ISO PMID:23558232
- Camk2b (calcium/calmodulin-dependent protein kinase II, beta): treatment, ISO PMID:23558232
- Cat (catalase): ISO PMID:10220857
- Gsk3b (glycogen synthase kinase 3 beta): treatment, IMP PMID:19666099

Disease: Hearing Loss, Cisplatin-Induced
Hearing loss due to the toxic effects of the anti-cancer drug cisplatin upon the auditory hair cells of the cochlea.
Identifier: DOID:9004673
Synonyms: CIHL; cisplatin-induced ototoxicity
Parent terms: is a drug-induced hearing loss; is a sensorineural hearing loss
